Organism: Homo sapiens
Source: miEAA, NPInter mature

microRNAs (55):
- hsa-miR-103a-2-5p
- hsa-miR-106a-3p
- hsa-miR-106b-3p
- hsa-miR-1252-5p
- hsa-miR-128-3p
- hsa-miR-1305
- hsa-miR-145-3p
- hsa-miR-155-3p
- hsa-miR-15b-3p
- hsa-miR-16-1-3p
- hsa-miR-17-3p
- hsa-miR-182-3p
- hsa-miR-187-3p
- hsa-miR-20a-3p
- hsa-miR-20b-3p
- hsa-miR-221-3p
- hsa-miR-24-2-5p
- hsa-miR-27a-3p
- hsa-miR-27b-3p
- hsa-miR-31-3p
- hsa-miR-3138
- hsa-miR-3194-5p
- hsa-miR-323a-3p
- hsa-miR-324-3p
- hsa-miR-330-3p
- hsa-miR-339-5p
- hsa-miR-346
- hsa-miR-370-3p
- hsa-miR-374a-3p
- hsa-miR-374b-3p
- hsa-miR-382-3p
- hsa-miR-4275
- hsa-miR-4313
- hsa-miR-4320
- hsa-miR-433-3p
- hsa-miR-449b-3p
- hsa-miR-488-3p
- hsa-miR-512-3p
- hsa-miR-513b-5p
- hsa-miR-519a-3p
- hsa-miR-519b-3p
- hsa-miR-519c-3p
- hsa-miR-519d-3p
- hsa-miR-526b-3p
- hsa-miR-532-3p
- hsa-miR-545-3p
- hsa-miR-583
- hsa-miR-615-3p
- hsa-miR-619-3p
- hsa-miR-629-3p
- hsa-miR-6835-3p
- hsa-miR-766-3p
- hsa-miR-9-3p
- hsa-miR-93-3p
- hsa-miR-96-3p

microRNA set: EZH1
